mRNA 3'-UTR AU-rich region binding
Gallus gallus, Gene Ontology annotations

Binding to a region containing frequent adenine and uridine bases within the 3' untranslated region of a mRNA molecule or in pre-mRNA intron. The ARE-binding element consensus is UUAUUUAUU. ARE-binding proteins control the stability and/or translation of mRNAs.

Identifier: GO:0035925
Synonyms: adenylate/uridylate-rich element binding; mRNA 3'-UTR adenylate/uridylate-rich element binding
Parent terms: is a mRNA 3'-UTR binding
Aspect: molecular function
Evidence codes: IBA biological aspect of ancestor; IEA electronic annotation; ISS sequence or structural similarity

Genes annotated directly (2):
- RBM24 (RNA binding motif protein 24): enables, ISS
- KHSRP (KH-type splicing regulatory protein): enables, ISS

Genes annotated directly: enables, IEA (9):
- DHX36 (DEAH-box helicase 36)
- RBMS3 (RNA binding motif single stranded interacting protein 3)
- ARID5A (AT rich interactive domain 5A (MRF1-like))
- ZC3H12A (zinc finger CCCH-type containing 12A)
- MEX3D (mex-3 RNA binding family member D)
- ZFP36L1 (ZFP36 like 1 zinc finger CCCH-type)
- AGO2 (argonaute 2, RISC catalytic component)
- FXR1 (FMR1 autosomal homolog 1)
- HNRNPA0 (heterogeneous nuclear ribonucleoprotein A0)

Genes annotated directly: enables, IBA; IEA (4):
ELAVL4, NUDT21, ZFP36L2, EXOSC8
